asthma
Rattus norvegicus, Alliance of Genome Resources disease annotations

A bronchial disease that is characterized by chronic inflammation and narrowing of the airways, which is caused by a combination of environmental and genetic factors. The disease has symptom recurring periods of wheezing (a whistling sound while breathing), has symptom chest tightness, has symptom shortness of breath, has symptom mucus production and has symptom coughing.

Identifier: DOID:2841
Synonyms: AS1; asthmas; bronchial asthma
Parent terms: is a respiratory allergy; is a bronchial disease; is a obstructive lung disease
Child terms with annotated genes: chronic asthma (98); acute asthma (5)
Evidence codes: IAGP association of genotype and phenotype; IDA direct assay; IEA electronic annotation; IEP expression pattern; IGI genetic interaction; IMP mutant phenotype

Associated genes (363):
- RT1-M3-1: implicated via orthology, IEA based on HLA-G (Hsa)
- Il17f: marker, IEP PMID:35202642 | marker via orthology, IEA based on IL17F (Hsa) | implicated via orthology, IEA based on IL17F (Hsa)
- Cd28: marker via orthology, IEA based on CD28 (Hsa)
- Crhr2 (corticotropin releasing hormone receptor 2): implicated via orthology, IEA based on CRHR2 (Hsa)
- Chml: implicated via orthology, IEA based on CHML (Hsa)
- Il27: marker via orthology, IEA based on IL27 (Hsa) | implicated via orthology, IEA based on IL27 (Hsa)
- Ntf3: implicated via orthology, IEA based on NTF3 (Hsa)
- Ccl19: marker via orthology, IEA based on CCL19 (Hsa)
- Gsto2: implicated via orthology, IEA based on GSTO2 (Hsa)
- Mylk: implicated via orthology, IEA based on MYLK (Hsa)
- Ccl24: implicated via orthology, IEA based on CCL24 (Hsa)
- Cd209d: marker via orthology, IEA based on CD209 (Hsa)
- Il4r: implicated via orthology, IEA based on IL4R (Hsa); IEA based on IL4R (Hsa), Il4ra (Mmu) | marker via orthology, IEA based on IL4R (Hsa)
- Hmgcr: implicated via orthology, IEA based on HMGCR (Hsa)
- RT1-Bb: implicated via orthology, IEA based on HLA-DQB1 (Hsa)
- Runx3: implicated via orthology, IEA based on Runx3 (Mmu)
- Hpgds (hematopoietic prostaglandin D synthase): marker via orthology, IEA based on HPGDS (Hsa)
- Cttn: implicated via orthology, IEA based on CTTN (Hsa)
- Pin1: implicated, IMP PMID:18188456
- Zpbp2: implicated via orthology, IEA based on ZPBP2 (Hsa)
- Cxcl3: marker via orthology, IEA based on CXCL1 (Hsa)
- Abo2: implicated via orthology, IEA based on ABO (Hsa)
- Ager: marker via orthology, IEA based on AGER (Hsa) | implicated, IDA PMID:23304218 | marker, IEP PMID:23304218
- Trpm8: marker, IEP PMID:27236325
- Chial1: implicated via orthology, IEA based on CHIA (Hsa)
- Csf2rb: implicated, IMP PMID:17145927
- Chrm2: implicated via orthology, IEA based on CHRM2 (Hsa)
- Irak4: implicated via orthology, IEA based on IRAK4 (Hsa)
- Pcdh1: implicated via orthology, IEA based on PCDH1 (Hsa) | marker via orthology, IEA based on PCDH1 (Hsa)
- Havcr1l1: marker via orthology, IEA based on HAVCR1 (Hsa)
- Irak3: implicated via orthology, IEA based on IRAK3 (Hsa)
- Tlr10: implicated via orthology, IEA based on TLR10 (Hsa)
- Il1b: implicated via orthology, IEA based on IL1B (Hsa) | marker, IEP PMID:35202642
- Rhoa: marker, IEP PMID:18391481
- Cd209el1: marker via orthology, IEA based on CD209 (Hsa)
- Frmd6: implicated via orthology, IEA based on FRMD6 (Hsa)
- Irf1: implicated via orthology, IEA based on IRF1 (Hsa)
- Ccl5: implicated via orthology, IEA based on CCL5 (Hsa) | marker via orthology, IEA based on CCL5 (Hsa) | marker, IEP PMID:18208670
- Nqo1: implicated via orthology, IEA based on NQO1 (Hsa)
- RT1-CE2: implicated via orthology, IEA based on HLA-B (Hsa), HLA-G (Hsa); IEA based on HLA-G (Hsa)
- Col6a5: implicated via orthology, IEA based on COL6A5 (Hsa)
- Nos1: implicated via orthology, IEA based on NOS1 (Hsa)
- Fga: implicated, IDA PMID:24523826
- Cd209a (CD209a molecule): marker via orthology, IEA based on CD209 (Hsa)
- Cxcl10: marker via orthology, IEA based on CXCL10 (Hsa)
- Ccl22 (C-C motif chemokine ligand 22): marker, IEP PMID:15993846 | marker via orthology, IEA based on CCL22 (Hsa)
- Vdr: implicated via orthology, IEA based on VDR (Hsa)
- Il13ra2: marker via orthology, IEA based on IL13RA2 (Hsa)
- RT1-CE14: implicated via orthology, IEA based on HLA-B (Hsa)
- RT1-Db1: implicated via orthology, IEA based on HLA-DRB1 (Hsa); IEA based on HLA-DRB1 (Hsa), HLA-DRB3 (Hsa)
- Lrrc32: marker via orthology, IEA based on LRRC32 (Hsa)
- Cxcl14: implicated via orthology, IEA based on CXCL14 (Hsa)
- Il13ra1: implicated via orthology, IEA based on IL13RA1 (Hsa)
- Scgb3a2: implicated via orthology, IEA based on SCGB3A2 (Hsa)
- Pla2g7: implicated via orthology, IEA based on PLA2G7 (Hsa)
- Ccl27 (C-C motif chemokine ligand 27): marker via orthology, IEA based on CCL27 (Hsa)
- Tlr3: implicated via orthology, IEA based on TLR3 (Hsa) | implicated, IMP PMID:21364926
- Il1rn: marker via orthology, IEA based on IL1RN (Hsa) | implicated via orthology, IEA based on IL1RN (Hsa)
- Il15: implicated via orthology, IEA based on IL15 (Hsa)
- Mthfr: implicated via orthology, IEA based on MTHFR (Hsa)
- Ifng: marker via orthology, IEA based on IFNG (Hsa)
- Chi3l1: implicated via orthology, IEA based on CHI3L1 (Hsa)
- Sod2: implicated via orthology, IEA based on SOD2 (Hsa)
- Hp: marker via orthology, IEA based on HP (Hsa)
- Tlr7: implicated via orthology, IEA based on TLR7 (Hsa)
- Egfr: marker via orthology, IEA based on EGFR (Hsa) | marker, IEP PMID:19954006
- Crp: marker via orthology, IEA based on CRP (Hsa)
- RT1-CE1: implicated via orthology, IEA based on HLA-B (Hsa), HLA-G (Hsa); IEA based on HLA-G (Hsa)
- Kdr: marker via orthology, IEA based on KDR (Hsa)
- Abo3: implicated via orthology, IEA based on ABO (Hsa)
- RT1-A2 (RT1 class Ia, locus A2): implicated via orthology, IEA based on HLA-B (Hsa), HLA-G (Hsa); IEA based on HLA-G (Hsa)
- Il3: implicated via orthology, IEA based on IL3 (Hsa)
- Chia: implicated via orthology, IEA based on CHIA (Hsa)
- P2ry12: implicated via orthology, IEA based on P2RY12 (Hsa)
- Ngf: marker via orthology, IEA based on NGF (Hsa) | implicated via orthology, IEA based on NGF (Hsa)
- Nat2 (N-acetyltransferase 2): implicated via orthology, IEA based on NAT2 (Hsa)
- Ltb4r: implicated via orthology, IEA based on LTB4R (Hsa)
- H2-m10.6l: implicated via orthology, IEA based on HLA-B (Hsa)
- Tbx21: implicated, IMP PMID:16626511; IAGP PMID:24107858 | marker, IEP PMID:16635408; IEP PMID:18186587 | implicated via orthology, IEA based on TBX21 (Hsa), Tbx21 (Mmu)
- Tlr4: implicated via orthology, IEA based on TLR4 (Hsa)
- Htr4: implicated via orthology, IEA based on HTR4 (Hsa)
- Gc: implicated via orthology, IEA based on GC (Hsa) | marker via orthology, IEA based on GC (Hsa)
- Phf11a: implicated via orthology, IEA based on PHF11 (Hsa)
- Plau: marker via orthology, IEA based on PLAU (Hsa)
- Ccl11: implicated, IDA PMID:22932891 | marker, IEP PMID:17074272 | marker via orthology, IEA based on CCL11 (Hsa) | implicated via orthology, IEA based on CCL11 (Hsa)
- Gstp1: implicated via orthology, IEA based on GSTP1 (Hsa)
- Cyp2d3 (cytochrome P450, family 2, subfamily d, polypeptide 3): implicated via orthology, IEA based on CYP2D6 (Hsa)
- Hdac2 (histone deacetylase 2): marker via orthology, IEA based on HDAC2 (Hsa)
- Ccl20 (C-C motif chemokine ligand 20): marker via orthology, IEA based on CCL20 (Hsa)
- Gsta5 (glutathione S-transferase alpha 5): implicated via orthology, IEA based on GSTA1 (Hsa)
- Elp1: implicated via orthology, IEA based on ELP1 (Hsa)
- Alox5ap: implicated via orthology, IEA based on ALOX5AP (Hsa)
- Sftpb: marker via orthology, IEA based on SFTPB (Hsa) | marker, IEP PMID:15816355
- Fas: marker, IEP PMID:16337971
- RT1-Ba: implicated via orthology, IEA based on HLA-DQA2 (Hsa); IEA based on HLA-DQA1 (Hsa)
- Fut2: implicated via orthology, IEA based on FUT2 (Hsa)
- Fyn: implicated via orthology, IEA based on FYN (Hsa)
- Fcgr2a: marker via orthology, IEA based on FCGR2A (Hsa)
- C3: marker via orthology, IEA based on C3 (Hsa)
- Ucn: marker, IEP PMID:16427607
- Havcr1l2 (hepatitis A virus cellular receptor 1 like 2): marker via orthology, IEA based on HAVCR1 (Hsa)
- Thsd4: implicated via orthology, IEA based on THSD4 (Hsa)
- Gsta1: implicated via orthology, IEA based on GSTA1 (Hsa)
- Mif-ps1: implicated via orthology, IEA based on MIF (Hsa)
- Sftpa1 (surfactant protein A1): marker, IEP PMID:18802356; IEP PMID:15816355 | marker via orthology, IEA based on SFTPA1 (Hsa)
- Tacr2: implicated via orthology, IEA based on TACR2 (Hsa)
- Defb1: implicated via orthology, IEA based on DEFB1 (Hsa)
- Nps: implicated via orthology, IEA based on NPS (Hsa)
- RT1-M10-ps4: implicated via orthology, IEA based on HLA-B (Hsa)
- Tnf: implicated via orthology, IEA based on TNF (Hsa) | marker, IEP PMID:35202642
- Pla2g4a: marker, IEP PMID:15557087
- Crlf2: marker via orthology, IEA based on CRLF2 (Hsa) | marker, IEP PMID:28972901
- Il4: marker, IEP PMID:18211752; IEP PMID:21364926; IEP PMID:24946644 | implicated via orthology, IEA based on IL4 (Hsa)
- RT1-Da: implicated via orthology, IEA based on HLA-DRA (Hsa)
- Tlr8 (toll-like receptor 8): implicated via orthology, IEA based on TLR8 (Hsa)
- Ada: implicated via orthology, IEA based on ADA (Hsa)
- Cyp2d5 (cytochrome P450, family 2, subfamily d, polypeptide 5): implicated via orthology, IEA based on CYP2D6 (Hsa)
- Flg: implicated via orthology, IEA based on FLG (Hsa)
- Dcn: marker, IEP PMID:16387756
- Tlr1: implicated via orthology, IEA based on TLR1 (Hsa)
- Lta: implicated via orthology, IEA based on LTA (Hsa)
- Cdh1: implicated via orthology, IEA based on CDH1 (Hsa)
- Mifl2 (macrophage migration inhibitory factor like 2): implicated via orthology, IEA based on MIF (Hsa)
- Fcgr3a: implicated via orthology, IEA based on FCGR3A (Hsa)
- Mifl4: implicated via orthology, IEA based on MIF (Hsa)
- Cyp27b1: implicated via orthology, IEA based on CYP27B1 (Hsa) | marker via orthology, IEA based on CYP27B1 (Hsa)
- Chit1: implicated via orthology, IEA based on CHIT1 (Hsa)
- Csf3: implicated via orthology, IEA based on CSF3 (Hsa)
- Cxcl1: marker via orthology, IEA based on CXCL1 (Hsa)
- Slc5a7: marker, IEP PMID:17328924
- Agtr2: marker, IEP PMID:19080339
- Havcr1: marker via orthology, IEA based on HAVCR1 (Hsa)
- RT1-CE11: implicated via orthology, IEA based on HLA-G (Hsa); IEA based on HLA-B (Hsa), HLA-G (Hsa)
- Cyp2e1: marker via orthology, IEA based on CYP2E1 (Hsa)
- Nod2: implicated via orthology, IEA based on NOD2 (Hsa)
- Lep: marker via orthology, IEA based on LEP (Hsa)
- Ccl17: marker, IEP PMID:15993846 | marker via orthology, IEA based on CCL17 (Hsa)
- LOC120102174: implicated via orthology, IEA based on MIF (Hsa)
- Il13 (interleukin 13): marker, IEP PMID:18222984 | implicated via orthology, IEA based on IL13 (Hsa) | implicated, IDA PMID:20819635; IMP PMID:12604708 | marker via orthology, IEA based on IL13 (Hsa)
- Il2rb: implicated via orthology, IEA based on IL2RB (Hsa)
- Phf11b: implicated via orthology, IEA based on PHF11 (Hsa)
- Chat (choline O-acetyltransferase): marker, IEP PMID:17328924
- RT1-Db2: implicated via orthology, IEA based on HLA-DRB1 (Hsa); IEA based on HLA-DRB1 (Hsa), HLA-DRB3 (Hsa)
- Pid1: implicated via orthology, IEA based on PID1 (Hsa)
- Cd14: implicated via orthology, IEA based on CD14 (Hsa) | marker via orthology, IEA based on CD14 (Hsa)
- Muc5b (mucin 5B, oligomeric mucus/gel-forming): marker via orthology, IEA based on MUC5B (Hsa)
- Prmt1: marker, IEP PMID:20423833
- Cd86 (CD86 molecule): implicated via orthology, IEA based on CD86 (Hsa) | marker, IEP PMID:20668438
- Ptgdr2: implicated via orthology, IEA based on PTGDR2 (Hsa) | marker via orthology, IEA based on PTGDR2 (Hsa)
- Itgb6: implicated via orthology, IEA based on Itgb6 (Mmu)
- Pde4d: implicated via orthology, IEA based on PDE4D (Hsa)
- RT1-S3: implicated via orthology, IEA based on HLA-B (Hsa)
- Cftr: implicated via orthology, IEA based on CFTR (Hsa)
- Tgfb1: implicated via orthology, IEA based on TGFB1 (Hsa) | marker, IEP PMID:18366906
- Pgf: implicated via orthology, IEA based on PGF (Hsa)
- Tbxa2r: implicated via orthology, IEA based on TBXA2R (Hsa)
- Lta4h (leukotriene A4 hydrolase): marker, IEP PMID:15715933 | marker via orthology, IEA based on LTA4H (Hsa)
- Il19: marker via orthology, IEA based on IL19 (Hsa)
- Gstt1: implicated via orthology, IEA based on GSTT1 (Hsa)
- Trpa1: marker, IEP PMID:27236325
- Ifnl1 (interferon, lambda 1): marker via orthology, IEA based on IFNL1 (Hsa)
- Mbl2: implicated via orthology, IEA based on MBL2 (Hsa)
- F2: marker via orthology, IEA based on F2 (Hsa)
- Agtr1a: implicated, IMP PMID:19080339
- Il1a: implicated via orthology, IEA based on IL1A (Hsa)
- Cma1 (chymase 1): marker via orthology, IEA based on CMA1 (Hsa) | implicated via orthology, IEA based on CMA1 (Hsa)
- Ccr8: marker, IEP PMID:15993846
- Prmt5: marker, IEP PMID:20423833
- Ptgdr: implicated via orthology, IEA based on PTGDR (Hsa)
- Adcy9: implicated via orthology, IEA based on ADCY9 (Hsa)
- Gsta2: implicated via orthology, IEA based on GSTA1 (Hsa)
- Itgb3: implicated via orthology, IEA based on ITGB3 (Hsa)
- Glcci1: marker via orthology, IEA based on GLCCI1 (Hsa) | implicated via orthology, IEA based on GLCCI1 (Hsa)
- Abo: implicated via orthology, IEA based on ABO (Hsa)
- Cyba (cytochrome b-245 alpha chain): implicated via orthology, IEA based on CYBA (Hsa)
- Npsr1: implicated via orthology, IEA based on NPSR1 (Hsa)
- Sftpc: marker via orthology, IEA based on SFTPC (Hsa) | implicated via orthology, IEA based on SFTPC (Hsa)
- Il17a: marker via orthology, IEA based on IL17A (Hsa) | implicated via orthology, IEA based on IL17A (Hsa) | marker, IEP PMID:18060619; IEP PMID:35202642
- Arg2: implicated via orthology, IEA based on ARG2 (Hsa)
- Serpina1: marker, IEP PMID:20118217
- Cysltr2: implicated via orthology, IEA based on CYSLTR2 (Hsa)
- Chi3l3: implicated via orthology, IEA based on CHIA (Hsa)
- Ntrk1: marker, IEP PMID:16708804
- Ace: implicated via orthology, IEA based on ACE (Hsa)
- Ambp (alpha-1-microglobulin/bikunin precursor): marker via orthology, IEA based on AMBP (Hsa)
- Mpo: implicated via orthology, IEA based on MPO (Hsa) | marker via orthology, IEA based on MPO (Hsa)
- Prf1: implicated, IDA PMID:21426642
- Il5: marker via orthology, IEA based on IL5 (Hsa) | implicated, IDA PMID:17074272 | marker, IEP PMID:25008888
- Crhr1: implicated via orthology, IEA based on CRHR1 (Hsa)
- Cx3cl1: marker via orthology, IEA based on CX3CL1 (Hsa)
- Hrh1: marker via orthology, IEA based on HRH1 (Hsa)
- Il9r: marker via orthology, IEA based on IL9R (Hsa)
- Gsta3: implicated via orthology, IEA based on GSTA1 (Hsa)
- Cyp2d2: implicated via orthology, IEA based on CYP2D6 (Hsa)
- Il33: marker via orthology, IEA based on IL33 (Hsa)
- Serpine2: implicated via orthology, IEA based on SERPINE2 (Hsa)
- Esr2: marker, IEP PMID:18375789
- Gstm2: implicated via orthology, IEA based on GSTM1 (Hsa)
- Prnp: implicated via orthology, IEA based on PRNP (Hsa)
- Abcb1a (ATP binding cassette subfamily B member 1A): marker via orthology, IEA based on ABCB1 (Hsa)
- Bmpr1b: marker via orthology, IEA based on BMPR1B (Hsa)
- Tlr6: implicated via orthology, IEA based on TLR6 (Hsa)
- Alox5: implicated via orthology, IEA based on ALOX5 (Hsa)
- RT1-Hb-ps1: implicated via orthology, IEA based on HLA-DPB1 (Hsa)
- Tacr1: marker via orthology, IEA based on TACR1 (Hsa) | marker, IEP PMID:16409782; IEP PMID:17392578
- Cxcl6: marker via orthology, IEA based on CXCL5 (Hsa)
- Insig2: implicated via orthology, IEA based on INSIG2 (Hsa)
- Ptgdrl1: implicated via orthology, IEA based on PTGDR (Hsa)
- Clec16a: marker via orthology, IEA based on CLEC16A (Hsa)
- Gsta6: implicated via orthology, IEA based on GSTA1 (Hsa)
- Mefv (MEFV innate immunity regulator, pyrin): implicated via orthology, IEA based on MEFV (Hsa)
- RT1-CE16: implicated via orthology, IEA based on HLA-B (Hsa), HLA-G (Hsa); IEA based on HLA-G (Hsa)
- Cxcr3: marker via orthology, IEA based on CXCR3 (Hsa) | implicated via orthology, IEA based on CXCR3 (Hsa)
- Ang: marker via orthology, IEA based on ANG (Hsa)
- Epx: marker via orthology, IEA based on EPX (Hsa)
- Hmox1: marker via orthology, IEA based on HMOX1 (Hsa)
- Kif3a: marker via orthology, IEA based on KIF3A (Hsa) | implicated via orthology, IEA based on KIF3A (Hsa)
- Socs1: implicated via orthology, IEA based on SOCS1 (Hsa)
- Cat (catalase): marker via orthology, IEA based on CAT (Hsa) | implicated via orthology, IEA based on CAT (Hsa)
- Stat6 (signal transducer and activator of transcription 6): implicated, IDA PMID:16083555 | marker, IEP PMID:19087723
- Icam1: marker via orthology, IEA based on ICAM1 (Hsa) | marker, IEP PMID:20953388
- Il18r1: implicated via orthology, IEA based on IL18R1 (Hsa)
- Casp1: marker via orthology, IEA based on CASP1 (Hsa)
- Il16 (interleukin 16): implicated via orthology, IEA based on IL16 (Hsa) | marker via orthology, IEA based on IL16 (Hsa)
- RT1-Ha: implicated via orthology, IEA based on HLA-DPA1 (Hsa)
- Proc: implicated via orthology, IEA based on PROC (Hsa)
- Abcb1b: marker via orthology, IEA based on ABCB1 (Hsa)
- Bdkrb2: implicated, IMP PMID:14727005 | implicated via orthology, IEA based on BDKRB2 (Hsa)
- Nos2: implicated via orthology, IEA based on NOS2 (Hsa) | implicated, IMP PMID:16540403 | marker, IEP PMID:21847581
- Itpr1: implicated, IDA PMID:21777465
- Adrb2: implicated via orthology, IEA based on ADRB2 (Hsa)
- Ctnna3 (catenin alpha 3): implicated via orthology, IEA based on CTNNA3 (Hsa)
- Tnc: implicated via orthology, IEA based on TNC (Hsa)
- Bmpr2: marker via orthology, IEA based on BMPR2 (Hsa)
- Mif: implicated, IDA PMID:16455830 | implicated via orthology, IEA based on MIF (Hsa)
- Cmtr1: marker via orthology, IEA based on CMTR1 (Hsa)
- Ormdl3: marker via orthology, IEA based on ORMDL3 (Hsa) | implicated via orthology, IEA based on ORM2 (Sce), ORMDL (Dme), ORMDL3 (Hsa)
- Timd4 (T-cell immunoglobulin and mucin domain containing 4): implicated via orthology, IEA based on TIMD4 (Hsa)
- Ca10: implicated via orthology, IEA based on CA10 (Hsa)
- Il9: implicated via orthology, IEA based on IL9 (Hsa)
- Cyp2r1: implicated via orthology, IEA based on CYP2R1 (Hsa) | marker via orthology, IEA based on CYP2R1 (Hsa)
- Tlr2: implicated via orthology, IEA based on TLR2 (Hsa)
- Htr2c: implicated via orthology, IEA based on HTR2C (Hsa)
- Chrm1: implicated via orthology, IEA based on CHRM1 (Hsa)
- Ccr3 (C-C motif chemokine receptor 3): implicated, IMP PMID:16978084 | implicated via orthology, IEA based on CCR3 (Hsa)
- Ednrb: implicated via orthology, IEA based on EDNRB (Hsa) | marker, IEP PMID:15245576
- Ccr2: implicated via orthology, IEA based on CCR2 (Hsa)
- Gstm5: implicated via orthology, IEA based on GSTM3 (Hsa)
- Mmp9: marker via orthology, IEA based on MMP9 (Hsa) | marker, IEP PMID:16191269
- Emsy: implicated via orthology, IEA based on EMSY (Hsa)
- Ctss: marker via orthology, IEA based on CTSS (Hsa) | implicated via orthology, IEA based on CTSS (Hsa)
- Ccr5: marker via orthology, IEA based on CCR5 (Hsa)
- Muc1: marker via orthology, IEA based on MUC1 (Hsa)
- Cd209al1: marker via orthology, IEA based on CD209 (Hsa)
- Pdgfb: implicated, IMP PMID:21216974
- Csf2: marker via orthology, IEA based on CSF2 (Hsa)
- Adam8: marker via orthology, IEA based on ADAM8 (Hsa)
- Slc6a4: implicated via orthology, IEA based on SLC6A4 (Hsa)
- Il5ra: marker via orthology, IEA based on IL5RA (Hsa)
- Il1rl1: implicated via orthology, IEA based on IL1RL1 (Hsa)
- Cdhr3: implicated via orthology, IEA based on CDHR3 (Hsa)
- Prmt3: marker, IEP PMID:20423833
- Il21: implicated via orthology, IEA based on IL21 (Hsa)
- Il2: implicated via orthology, IEA based on IL2 (Hsa) | marker via orthology, IEA based on IL2 (Hsa)
- Serpine1: marker via orthology, IEA based on SERPINE1 (Hsa) | implicated via orthology, IEA based on SERPINE1 (Hsa) | marker, IEP PMID:18594148
- Thbd: implicated via orthology, IEA based on THBD (Hsa)
- Chrna2: implicated via orthology, IEA based on CHRNA2 (Hsa)
- Spink5: implicated via orthology, IEA based on SPINK5 (Hsa)
- Il12rb1 (interleukin 12 receptor subunit beta 1): marker via orthology, IEA based on IL12RB1 (Hsa)
- Ccl7 (C-C motif chemokine ligand 7): marker via orthology, IEA based on CCL7 (Hsa)
- Ifngr1: implicated via orthology, IEA based on IFNGR1 (Hsa)
- Prg2: marker via orthology, IEA based on PRG2 (Hsa)
- Hdc: implicated via orthology, IEA based on HDC (Hsa)
- Prmt2: marker, IEP PMID:20423833
- C5ar1: marker via orthology, IEA based on C5AR1 (Hsa) | marker, IEP PMID:17544263
- Ptger3: implicated, IMP PMID:23221044
- Cx3cr1: implicated via orthology, IEA based on CX3CR1 (Hsa)
- Hivep2: implicated via orthology, IEA based on HIVEP2 (Hsa)
- Adam33: marker via orthology, IEA based on ADAM33 (Hsa) | implicated via orthology, IEA based on ADAM33 (Hsa), Adam33 (Mmu); IEA based on ADAM33 (Hsa)
- Uts2: marker via orthology, IEA based on UTS2 (Hsa) | marker, IEP PMID:17045018
- Ephx1: implicated via orthology, IEA based on EPHX1 (Hsa)
- Il18: implicated via orthology, IEA based on IL18 (Hsa) | marker via orthology, IEA based on IL18 (Hsa)
- F2rl1: implicated via orthology, IEA based on F2RL1 (Hsa)
- Cd209c: marker via orthology, IEA based on CD209 (Hsa)
- Il13ra1-ps1: implicated via orthology, IEA based on IL13RA1 (Hsa)
- Ltc4s: implicated via orthology, IEA based on LTC4S (Hsa)
- Acsl3: implicated via orthology, IEA based on ACSL3 (Hsa)
- Adh5: marker via orthology, IEA based on ADH5 (Hsa) | implicated via orthology, IEA based on ADH5 (Hsa)
- Fcgr2al1: marker via orthology, IEA based on FCGR2A (Hsa)
- C3ar1: marker, IEP PMID:17544263 | implicated via orthology, IEA based on C3AR1 (Hsa)
- Clca1: implicated via orthology, IEA based on CLCA1 (Hsa)
- Adora2a: implicated via orthology, IEA based on ADORA2A (Hsa)
- Edn1: implicated via orthology, IEA based on EDN1 (Hsa)
- Ackr1: implicated via orthology, IEA based on ACKR1 (Hsa)
- Nfe2l2: marker via orthology, IEA based on NFE2L2 (Hsa)
- Scgb1a1 (secretoglobin family 1A member 1): marker via orthology, IEA based on SCGB1A1 (Hsa) | marker, IEP PMID:12921604 | implicated via orthology, IEA based on SCGB1A1 (Hsa)
- Slc22a1: marker, IEP PMID:17328924
- Adra1b: implicated via orthology, IEA based on ADRA1B (Hsa)
- Cd40: implicated, IDA PMID:20205594 | marker, IEP PMID:20205594 | marker via orthology, IEA based on CD40 (Hsa)
- Ccl1: marker via orthology, IEA based on CCL1 (Hsa)
- Vegfa: marker via orthology, IEA based on VEGFA (Hsa)
- Dennd1b: implicated via orthology, IEA based on DENND1B (Hsa)
- Il6: marker, IEP PMID:20658762; IEP PMID:35202642 | marker via orthology, IEA based on IL6 (Hsa)
- Cysltr1: implicated via orthology, IEA based on CYSLTR1 (Hsa) | marker via orthology, IEA based on CYSLTR1 (Hsa)
- Arg1: implicated via orthology, IEA based on ARG1 (Hsa)
- F7: implicated, IDA PMID:24523826
- Cd209e: marker via orthology, IEA based on CD209 (Hsa)
- Vip (vasoactive intestinal peptide): implicated, IDA PMID:21419198
- Ctla4: implicated via orthology, IEA based on CTLA4 (Hsa) | marker via orthology, IEA based on CTLA4 (Hsa)
- Ccl2: marker, IEP PMID:17964702 | marker via orthology, IEA based on CCL2 (Hsa)
- Bdnf: implicated via orthology, IEA based on BDNF (Hsa)
- Il22: marker via orthology, IEA based on IL22 (Hsa) | implicated, IMP PMID:21998459
- Chrm3: marker via orthology, IEA based on CHRM3 (Hsa)
- Mifl3: implicated via orthology, IEA based on MIF (Hsa)
- Phf11: implicated via orthology, IEA based on PHF11 (Hsa)
- Ccl12: implicated via orthology, IEA based on CCL2 (Hsa) | marker via orthology, IEA based on CCL2 (Hsa); IEA based on CCL2 (Hsa), CCL7 (Hsa)
- Ptgs2: marker, IEP PMID:18097056 | implicated via orthology, IEA based on PTGS2 (Hsa)
- Ccr4: marker, IEP PMID:15993846
- Lgals3: implicated via orthology, IEA based on LGALS3 (Hsa)
- Tap1: implicated via orthology, IEA based on TAP1 (Hsa)
- Muc5ac: marker via orthology, IEA based on MUC5AC (Hsa) | marker, IEP PMID:17590487
- Nat3: implicated via orthology, IEA based on NAT2 (Hsa)
- Gata3: marker via orthology, IEA based on GATA3 (Hsa) | marker, IEP PMID:18186587; IEP PMID:16635408
- Dpp10: marker, IEP PMID:17967935 | implicated via orthology, IEA based on DPP10 (Hsa)
- Carm1: marker, IEP PMID:20423833
- Nod1: implicated via orthology, IEA based on NOD1 (Hsa)
- Rnase3: marker, IEP PMID:32185952; IEP PMID:37138476
- RT1-B: implicated via orthology, IEA based on HLA-DQB1 (Hsa)
- Ms4a2: implicated via orthology, IEA based on MS4A2 (Hsa)
- Egr1: implicated via orthology, IEA based on EGR1 (Hsa)
- C5: implicated via orthology, IEA based on C5 (Hsa) | marker via orthology, IEA based on C5 (Hsa) | implicated, IDA PMID:11591795
- Ccl26: marker via orthology, IEA based on CCL26 (Hsa) | implicated, IDA PMID:25399816
- Hnmt: implicated via orthology, IEA based on HNMT (Hsa)
- RT1-A1: implicated via orthology, IEA based on HLA-G (Hsa); IEA based on HLA-B (Hsa), HLA-G (Hsa)
- Timd2: marker via orthology, IEA based on HAVCR1 (Hsa)
- Cd209al3: marker via orthology, IEA based on CD209 (Hsa)
- Ccl4: marker via orthology, IEA based on CCL4 (Hsa)
- Nr3c1: implicated, IDA PMID:20727335 | implicated via orthology, IEA based on NR3C1 (Hsa) | marker, IEP PMID:28297812 | marker via orthology, IEA based on NR3C1 (Hsa)
- Tslp: marker, IEP PMID:28972901 | marker via orthology, IEA based on TSLP (Hsa) | implicated via orthology, IEA based on TSLP (Hsa)
- Il2ra: implicated, IDA PMID:17351063
- Ehf: implicated via orthology, IEA based on EHF (Hsa)
- Cyp24a1: marker via orthology, IEA based on CYP24A1 (Hsa)
- Ormdl2: implicated via orthology, IEA based on ORM2 (Sce), ORMDL (Dme)
- Il12b: implicated via orthology, IEA based on IL12B (Hsa)
- Fcer1a: marker via orthology, IEA based on FCER1A (Hsa)
- Cyp2d4: implicated via orthology, IEA based on CYP2D6 (Hsa)
- Stat4: marker, IEP PMID:18211752
- RT1-M2: implicated via orthology, IEA based on HLA-B (Hsa)
- Il23a: implicated via orthology, IEA based on IL23A (Hsa)
- Tac1: marker via orthology, IEA based on TAC1 (Hsa)
- Nat1: implicated via orthology, IEA based on NAT2 (Hsa)
- Parp1: implicated via orthology, IEA based on PARP1 (Hsa)
- Tlr9: implicated via orthology, IEA based on TLR9 (Hsa) | marker via orthology, IEA based on TLR9 (Hsa)
- Irak1: implicated via orthology, IEA based on IRAK1 (Hsa)
- Gstm1: implicated via orthology, IEA based on GSTM1 (Hsa)
- Il10: implicated via orthology, IEA based on IL10 (Hsa) | implicated, IGI PMID:20560982 | marker, IEP PMID:20230687 | marker via orthology, IEA based on IL10 (Hsa)
- Tab1: implicated via orthology, IEA based on TAB1 (Hsa)
- Muc2: implicated via orthology, IEA based on MUC2 (Hsa)
- Adora1: implicated via orthology, IEA based on ADORA1 (Hsa)
- Ang2: marker via orthology, IEA based on ANG (Hsa)
- Nos3: implicated via orthology, IEA based on NOS3 (Hsa)
- Sftpd: marker via orthology, IEA based on SFTPD (Hsa) | marker, IEP PMID:18802356
- Slc18a3 (solute carrier family 18 member A3): marker, IEP PMID:17328924

Further genes annotated to more specific terms (28):
Bcl2 Cacng6 Fancc Faslg Hlx Hspa1b Ifngr2 Ikzf3 Il7r LOC100911252 Lrrc3c Nfkbia Pgap3 Pkdcc Ppia Ppial4d Ptger2 Ptger4 Ptgfr Ptgir Rcbtb1 Rora RT1-DOa Sema3d Stip1
Tap2 Trpv1 Wdr36
